# neuromuscular junction development

Organism: Xenopus tropicalis
Source: Gene Ontology annotations
Aspect: biological process
Evidence codes: IBA biological aspect of ancestor; IEA electronic annotation; ISS sequence or structural similarity

A process that is carried out at the cellular level which results in the assembly, arrangement of constituent parts, or disassembly of a neuromuscular junction.

Genes annotated directly (4):
- dnaja3 (DnaJ heat shock protein family (Hsp40) member A3): acts upstream of or within, IEA
- mdk (midkine): acts upstream of or within, ISS
- musk (muscle associated receptor tyrosine kinase): acts upstream of or within, IEA
- zc4h2 (zinc finger, C4H2 domain containing): acts upstream of or within, IEA

Genes annotated directly: involved in, IBA (8):
- LOC101730218 (kyphoscoliosis peptidase)
- ky (kyphoscoliosis peptidase)
- ppfibp2 (PTPRF interacting protein, binding protein 2 (liprin beta 2))
- dok7 (docking protein 7)
- ppfibp1 (PTPRF interacting protein, binding protein 1 (liprin beta 1))
- LOC101730654 (kyphoscoliosis peptidase)
- pdzrn3 (PDZ domain containing ring finger 3)
- agrn (agrin)

Further genes annotated to more specific terms (1):
- gphn (gephyrin)

Identifier: GO:0007528
Synonyms: neuromuscular junction organization
Parent terms: is a synapse organization
Child terms with annotated genes: establishment of synaptic specificity at neuromuscular junction (1)
